Organism: Homo sapiens
Source: Harmonizome dataset DGIdb Drug Targets 2026
Set type: drug
Association: protein-drug associations by data aggregation and curation
Measurement: association by data aggregation

Genes (7):
POMC, PCSK1, LEPR, MC5R, MC1R, MC3R, MC4R

Set: SETMELANOTIDE
Link: https://dgidb.org/results?searchType=drug&searchTerms=SETMELANOTIDE
